Giant platelet syndrome
Homo sapiens, Enrichr library Rare Diseases AutoRIF ARCHS4 Predictions

Set type: genes associated with a disease
Resource: https://amp.pharm.mssm.edu/geneshot/

Genes (200):
TNIP1, SLFN14, MAN2B1, SIRPA, MPIG6B, LILRB2, MFSD1, LGALS9, TMEM127, SIGLEC9, XK, CETP, RAB27B, ISY1-RAB43, LAPTM5, CD68, AKAP19, ARHGEF2, CABP5, MAP2K3, NCF2, DDX11L9, CXCR2P1, RGS18, ARRB2,
TGFB1, KLF13, MGAT1, H2AC6, LAMP1, LY6G6F, TBXAS1, CHST15, ZNF185, DAPP1, SPI1, PACSIN2, RHOG, CCR1, ITM2B, ITGAM, TMEM140, PF4, PTPN18, GP1BA, ACRBP, PRKCD, NCOA4, GPSM3, RAB32,
GPX1, RGS10, MPEG1, RP11-1180F24.1, PF4V1, TAGLN2, UNC13D, LEPROT, IL13RA1, NUCB1, ELOVL7, PLCB2, OSCAR, TLR8, CYBB, SPX, PSAP, RP11-578F21.9, EMILIN2, MYO9B, TREML1, CTSZ, ACTR2, BCL3, CMTM5,
GAA, GP9, MAP3K7CL, RAB5C, TPP1, PILRA, TOM1, LGALS12, TCIRG1, MOB3C, TNFRSF1A, STK40, RPS6KA1, CREG1, DDX11L10, PCGF5, VSIR, PTCRA, FERMT3, CTD-3214H19.16, FCER1G, TLN1, RXRA, ITGAX, GRAP2,
ANO6, CAVIN2, PICALM, AP5B1, NADK, SKAP2, ARPC1B, GRN, ANXA11, TGOLN2, PPP1R18, PYGL, NPL, STOM, DDX11L1, HLA-E, GP6, FCGRT, WDR1, PLEK, RAB31, RSU1, FURIN, MSN, CTDSP1,
SMOX, STXBP2, MAPKAPK2, PIK3R5, THEMIS2, HCK, ELF4, PSTPIP2, HK3, TMBIM1, LRP10, CTSA, FGR, MPP1, PLEKHO2, VASP, CHST11, CAPZB, DDX11L2, RUFY1, NINJ1, MTPN, SCGB1C1, EFHD2, SLC15A3,
ZYX, SELP, IGF2R, ALOX12, PTPRJ, SLC6A6, CLEC1B, EHBP1L1, PPBP, OAZ1, MBNL1, MAX, OGFR, LILRB3, IL17RA, NAT8B, SCGB1C2, PLEKHO1, MINDY1, STAT6, RASA3, TLR4, MMD, TUBB1, GGTA1P,
AQP10, CEBPB, AOAH, SQOR, LIMS1, EHD1, TLR2, PTGS1, MARCHF2, IKBKG, CTSS, TSPAN33, TRIM25, MFAP3L, FOSL2, PPBPP2, GNAI2, ARAP1, WIPF1, TNFRSF1B, LYN, ITGB3, SBNO2, STX11, ACSL1
